microRNA set: mmu04010 MAPK signaling pathway
Species: Mus musculus
Database: miEAA, miRWalk Pathways mature

microRNAs (70):
mmu-let-7b-5p mmu-miR-351-5p mmu-miR-135b-5p mmu-miR-128-3p mmu-miR-30e-5p mmu-miR-136-5p mmu-miR-206-3p mmu-miR-758-3p mmu-miR-27b-3p mmu-miR-29b-3p mmu-miR-381-3p mmu-miR-200b-3p mmu-miR-149-5p mmu-miR-7b-5p mmu-miR-137-3p mmu-miR-183-5p mmu-let-7d-5p mmu-miR-93-5p mmu-miR-210-3p mmu-miR-219a-5p mmu-miR-297a-5p mmu-miR-124-3p mmu-miR-1a-3p mmu-miR-125b-5p mmu-miR-133a-3p
mmu-miR-155-5p mmu-miR-19b-3p mmu-miR-92a-3p mmu-miR-20a-5p mmu-miR-122-5p mmu-miR-425-5p mmu-miR-15a-5p mmu-miR-181a-5p mmu-miR-9-5p mmu-miR-30a-5p mmu-miR-17-5p mmu-miR-103-3p mmu-miR-26a-5p mmu-miR-16-5p mmu-miR-503-5p mmu-miR-30d-5p mmu-miR-146a-5p mmu-miR-24-3p mmu-mir-137 mmu-miR-101a-3p mmu-mir-483 mmu-miR-301b-3p mmu-miR-140-5p mmu-miR-145a-5p mmu-miR-34b-5p
mmu-miR-141-3p mmu-miR-451a mmu-miR-709 mmu-let-7c-5p mmu-miR-190a-5p mmu-miR-298-5p mmu-miR-106b-5p mmu-miR-495-3p mmu-miR-362-5p mmu-miR-21a-5p mmu-miR-449a-5p mmu-miR-223-3p mmu-miR-340-5p mmu-miR-150-5p mmu-miR-31-5p mmu-miR-143-3p mmu-miR-324-3p mmu-miR-181b-5p mmu-miR-541-5p mmu-miR-200c-3p
